microRNA set: membrane (GO:0016020)
Species: Mus musculus
Database: miEAA, GO Annotations indirect mature

microRNAs (598):
mmu-let-7b-5p, mmu-let-7d-5p, mmu-let-7e-5p, mmu-miR-101a-3p, mmu-miR-101b-3p, mmu-miR-101c, mmu-miR-103-3p, mmu-miR-105, mmu-miR-106a-5p, mmu-miR-106b-5p, mmu-miR-107-3p, mmu-miR-10a-5p, mmu-miR-10b-5p, mmu-miR-1187, mmu-miR-1188-5p, mmu-miR-1190, mmu-miR-1192, mmu-miR-1193-5p, mmu-miR-1194, mmu-miR-1195, mmu-miR-1197-3p, mmu-miR-1198-5p, mmu-miR-1199-5p, mmu-miR-122-5p, mmu-miR-124-3p,
mmu-miR-124-5p, mmu-miR-1251-5p, mmu-miR-125a-3p, mmu-miR-125a-5p, mmu-miR-125b-2-3p, mmu-miR-125b-5p, mmu-miR-1264-3p, mmu-miR-126a-5p, mmu-miR-128-3p, mmu-miR-129-1-3p, mmu-miR-129-2-3p, mmu-miR-129-5p, mmu-miR-1298-5p, mmu-miR-1306-5p, mmu-miR-130a-3p, mmu-miR-130b-3p, mmu-miR-132-3p, mmu-miR-133a-3p, mmu-miR-134-5p, mmu-miR-135a-5p, mmu-miR-135b-5p, mmu-miR-136-5p, mmu-miR-137-3p, mmu-miR-139-5p, mmu-miR-140-5p,
mmu-miR-141-3p, mmu-miR-142a-3p, mmu-miR-142a-5p, mmu-miR-143-3p, mmu-miR-144-3p, mmu-miR-145a-5p, mmu-miR-146a-3p, mmu-miR-146a-5p, mmu-miR-146b-5p, mmu-miR-148a-3p, mmu-miR-148b-3p, mmu-miR-149-5p, mmu-miR-150-5p, mmu-miR-151-3p, mmu-miR-151-5p, mmu-miR-152-3p, mmu-miR-153-3p, mmu-miR-155-5p, mmu-miR-15a-5p, mmu-miR-15b-5p, mmu-miR-16-5p, mmu-miR-17-5p, mmu-miR-181a-5p, mmu-miR-181b-1-3p, mmu-miR-181b-5p,
mmu-miR-181c-5p, mmu-miR-181d-5p, mmu-miR-182-5p, mmu-miR-183-5p, mmu-miR-1839-5p, mmu-miR-1843a-3p, mmu-miR-1843a-5p, mmu-miR-185-5p, mmu-miR-186-5p, mmu-miR-187-3p, mmu-miR-188-5p, mmu-miR-1892, mmu-miR-1894-3p, mmu-miR-1894-5p, mmu-miR-1896, mmu-miR-1897-5p, mmu-miR-1898, mmu-miR-18a-5p, mmu-miR-18b-5p, mmu-miR-1903, mmu-miR-1904, mmu-miR-1905, mmu-miR-1906, mmu-miR-1907, mmu-miR-190a-5p,
mmu-miR-191-5p, mmu-miR-1912-3p, mmu-miR-1927, mmu-miR-1929-5p, mmu-miR-1930-5p, mmu-miR-1931, mmu-miR-1933-3p, mmu-miR-1934-5p, mmu-miR-194-5p, mmu-miR-1941-3p, mmu-miR-1941-5p, mmu-miR-1942, mmu-miR-1943-5p, mmu-miR-1946a, mmu-miR-1946b, mmu-miR-1947-5p, mmu-miR-1949, mmu-miR-1950, mmu-miR-1951, mmu-miR-1952, mmu-miR-1953, mmu-miR-1954, mmu-miR-1955-3p, mmu-miR-1955-5p, mmu-miR-1958,
mmu-miR-195a-5p, mmu-miR-1960, mmu-miR-1967, mmu-miR-1968-5p, mmu-miR-1969, mmu-miR-196a-5p, mmu-miR-196b-5p, mmu-miR-1970, mmu-miR-1971, mmu-miR-1981-5p, mmu-miR-1983, mmu-miR-199a-3p, mmu-miR-199a-5p, mmu-miR-199b-3p, mmu-miR-19a-3p, mmu-miR-19b-3p, mmu-miR-1a-3p, mmu-miR-1b-5p, mmu-miR-200a-3p, mmu-miR-200b-3p, mmu-miR-200c-3p, mmu-miR-201-5p, mmu-miR-203-3p, mmu-miR-203-5p, mmu-miR-204-5p,
mmu-miR-205-5p, mmu-miR-206-3p, mmu-miR-207, mmu-miR-208a-3p, mmu-miR-208a-5p, mmu-miR-208b-3p, mmu-miR-20a-5p, mmu-miR-20b-5p, mmu-miR-210-3p, mmu-miR-211-5p, mmu-miR-212-3p, mmu-miR-212-5p, mmu-miR-2136, mmu-miR-214-3p, mmu-miR-216a-5p, mmu-miR-216b-5p, mmu-miR-218-5p, mmu-miR-2183, mmu-miR-21a-3p, mmu-miR-21a-5p, mmu-miR-22-3p, mmu-miR-222-3p, mmu-miR-223-3p, mmu-miR-224-5p, mmu-miR-23a-3p,
mmu-miR-23b-3p, mmu-miR-24-3p, mmu-miR-25-3p, mmu-miR-26a-1-3p, mmu-miR-26a-5p, mmu-miR-26b-5p, mmu-miR-27a-3p, mmu-miR-27a-5p, mmu-miR-27b-3p, mmu-miR-28b, mmu-miR-28c, mmu-miR-290a-5p, mmu-miR-291a-3p, mmu-miR-291a-5p, mmu-miR-291b-5p, mmu-miR-292a-5p, mmu-miR-294-3p, mmu-miR-295-3p, mmu-miR-296-3p, mmu-miR-296-5p, mmu-miR-297a-5p, mmu-miR-297b-3p, mmu-miR-297b-5p, mmu-miR-297c-5p, mmu-miR-298-5p,
mmu-miR-29a-3p, mmu-miR-29a-5p, mmu-miR-29b-1-5p, mmu-miR-29b-3p, mmu-miR-29c-3p, mmu-miR-301a-3p, mmu-miR-301b-3p, mmu-miR-302a-3p, mmu-miR-302b-3p, mmu-miR-302d-3p, mmu-miR-3057-5p, mmu-miR-3058-5p, mmu-miR-3059-5p, mmu-miR-3061-3p, mmu-miR-3062-5p, mmu-miR-3063-3p, mmu-miR-3064-3p, mmu-miR-3064-5p, mmu-miR-3065-5p, mmu-miR-3066-5p, mmu-miR-3067-5p, mmu-miR-3069-3p, mmu-miR-3070-2-3p, mmu-miR-3070-3p, mmu-miR-3071-5p,
mmu-miR-3073a-5p, mmu-miR-3074-1-3p, mmu-miR-3074-2-3p, mmu-miR-3074-5p, mmu-miR-3075-5p, mmu-miR-3076-3p, mmu-miR-3076-5p, mmu-miR-3078-5p, mmu-miR-3079-5p, mmu-miR-3082-3p, mmu-miR-3082-5p, mmu-miR-3083-5p, mmu-miR-3085-3p, mmu-miR-3086-3p, mmu-miR-3087-3p, mmu-miR-3088-3p, mmu-miR-3089-5p, mmu-miR-3090-3p, mmu-miR-3093-3p, mmu-miR-3093-5p, mmu-miR-3094-5p, mmu-miR-3095-3p, mmu-miR-3095-5p, mmu-miR-3097-3p, mmu-miR-3097-5p,
mmu-miR-3098-3p, mmu-miR-3099-3p, mmu-miR-30a-5p, mmu-miR-30b-5p, mmu-miR-30c-5p, mmu-miR-30d-5p, mmu-miR-30e-5p, mmu-miR-31-5p, mmu-miR-3100-3p, mmu-miR-3100-5p, mmu-miR-3102-3p, mmu-miR-3102-5p, mmu-miR-3103-3p, mmu-miR-3104-3p, mmu-miR-3105-3p, mmu-miR-3105-5p, mmu-miR-3106-5p, mmu-miR-3108-5p, mmu-miR-3109-3p, mmu-miR-3110-3p, mmu-miR-3110-5p, mmu-miR-3113-5p, mmu-miR-32-5p, mmu-miR-320-3p, mmu-miR-322-5p,
mmu-miR-323-3p, mmu-miR-323-5p, mmu-miR-324-3p, mmu-miR-324-5p, mmu-miR-325-3p, mmu-miR-326-3p, mmu-miR-326-5p, mmu-miR-327, mmu-miR-328-3p, mmu-miR-329-3p, mmu-miR-33-3p, mmu-miR-33-5p, mmu-miR-330-5p, mmu-miR-331-3p, mmu-miR-331-5p, mmu-miR-335-3p, mmu-miR-335-5p, mmu-miR-338-3p, mmu-miR-338-5p, mmu-miR-339-3p, mmu-miR-339-5p, mmu-miR-340-3p, mmu-miR-340-5p, mmu-miR-342-3p, mmu-miR-343,
mmu-miR-344-3p, mmu-miR-344b-3p, mmu-miR-344c-3p, mmu-miR-344d-3p, mmu-miR-344e-3p, mmu-miR-344f-3p, mmu-miR-344f-5p, mmu-miR-344g-3p, mmu-miR-344g-5p, mmu-miR-345-3p, mmu-miR-346-3p, mmu-miR-346-5p, mmu-miR-3470a, mmu-miR-3470b, mmu-miR-3471, mmu-miR-3473a, mmu-miR-3473b, mmu-miR-3473c, mmu-miR-3473d, mmu-miR-3474, mmu-miR-3475-3p, mmu-miR-34a-3p, mmu-miR-34a-5p, mmu-miR-34b-3p, mmu-miR-34b-5p,
mmu-miR-34c-5p, mmu-miR-350-3p, mmu-miR-351-5p, mmu-miR-3569-3p, mmu-miR-3572-3p, mmu-miR-361-5p, mmu-miR-362-3p, mmu-miR-362-5p, mmu-miR-363-3p, mmu-miR-363-5p, mmu-miR-365-3p, mmu-miR-367-3p, mmu-miR-369-3p, mmu-miR-370-3p, mmu-miR-374b-5p, mmu-miR-374c-5p, mmu-miR-375-3p, mmu-miR-376c-3p, mmu-miR-377-3p, mmu-miR-378a-3p, mmu-miR-379-5p, mmu-miR-380-3p, mmu-miR-380-5p, mmu-miR-381-3p, mmu-miR-382-5p,
mmu-miR-383-3p, mmu-miR-383-5p, mmu-miR-384-3p, mmu-miR-384-5p, mmu-miR-3960, mmu-miR-3961, mmu-miR-3964, mmu-miR-3966, mmu-miR-3967, mmu-miR-3970, mmu-miR-3971, mmu-miR-409-5p, mmu-miR-410-3p, mmu-miR-411-5p, mmu-miR-412-3p, mmu-miR-421-3p, mmu-miR-421-5p, mmu-miR-423-3p, mmu-miR-425-5p, mmu-miR-429-3p, mmu-miR-431-5p, mmu-miR-432, mmu-miR-433-3p, mmu-miR-434-3p, mmu-miR-448-3p,
mmu-miR-448-5p, mmu-miR-449a-5p, mmu-miR-449b, mmu-miR-449c-5p, mmu-miR-450b-3p, mmu-miR-450b-5p, mmu-miR-451a, mmu-miR-452-3p, mmu-miR-453, mmu-miR-455-5p, mmu-miR-463-3p, mmu-miR-465a-5p, mmu-miR-465b-5p, mmu-miR-465c-5p, mmu-miR-466a-3p, mmu-miR-466a-5p, mmu-miR-466b-3p, mmu-miR-466c-3p, mmu-miR-466d-3p, mmu-miR-466d-5p, mmu-miR-466e-3p, mmu-miR-466e-5p, mmu-miR-466f, mmu-miR-466f-3p, mmu-miR-466f-5p,
mmu-miR-466g, mmu-miR-466h-3p, mmu-miR-466h-5p, mmu-miR-466i-3p, mmu-miR-466i-5p, mmu-miR-466j, mmu-miR-466k, mmu-miR-466l-3p, mmu-miR-466l-5p, mmu-miR-466m-3p, mmu-miR-466m-5p, mmu-miR-466n-3p, mmu-miR-466n-5p, mmu-miR-466o-3p, mmu-miR-466p-3p, mmu-miR-466p-5p, mmu-miR-466q, mmu-miR-467a-5p, mmu-miR-467e-5p, mmu-miR-467f, mmu-miR-467g, mmu-miR-467h, mmu-miR-470-5p, mmu-miR-471-3p, mmu-miR-484,
mmu-miR-486a-3p, mmu-miR-486a-5p, mmu-miR-486b-3p, mmu-miR-486b-5p, mmu-miR-488-3p, mmu-miR-488-5p, mmu-miR-489-3p, mmu-miR-490-3p, mmu-miR-493-3p, mmu-miR-494-3p, mmu-miR-495-3p, mmu-miR-497a-5p, mmu-miR-499-3p, mmu-miR-499-5p, mmu-miR-500-3p, mmu-miR-501-3p, mmu-miR-503-5p, mmu-miR-504-5p, mmu-miR-505-3p, mmu-miR-505-5p, mmu-miR-509-5p, mmu-miR-5098, mmu-miR-5101, mmu-miR-5104, mmu-miR-5108,
mmu-miR-511-3p, mmu-miR-511-5p, mmu-miR-5110, mmu-miR-5112, mmu-miR-5113, mmu-miR-5114, mmu-miR-5116, mmu-miR-5119, mmu-miR-5120, mmu-miR-5121, mmu-miR-5123, mmu-miR-5125, mmu-miR-5127, mmu-miR-5130, mmu-miR-5133, mmu-miR-5135, mmu-miR-532-3p, mmu-miR-532-5p, mmu-miR-539-3p, mmu-miR-539-5p, mmu-miR-541-5p, mmu-miR-542-3p, mmu-miR-542-5p, mmu-miR-543-3p, mmu-miR-544-3p,
mmu-miR-544-5p, mmu-miR-546, mmu-miR-5627-3p, mmu-miR-568, mmu-miR-574-5p, mmu-miR-582-5p, mmu-miR-590-3p, mmu-miR-590-5p, mmu-miR-592-5p, mmu-miR-599, mmu-miR-653-5p, mmu-miR-654-3p, mmu-miR-654-5p, mmu-miR-664-3p, mmu-miR-665-3p, mmu-miR-666-3p, mmu-miR-667-3p, mmu-miR-669a-3-3p, mmu-miR-669a-3p, mmu-miR-669a-5p, mmu-miR-669b-5p, mmu-miR-669c-3p, mmu-miR-669c-5p, mmu-miR-669d-5p, mmu-miR-669e-5p,
mmu-miR-669f-3p, mmu-miR-669f-5p, mmu-miR-669g, mmu-miR-669i, mmu-miR-669j, mmu-miR-669l-5p, mmu-miR-669m-3p, mmu-miR-669m-5p, mmu-miR-669n, mmu-miR-669o-3p, mmu-miR-669p-5p, mmu-miR-672-3p, mmu-miR-672-5p, mmu-miR-673-3p, mmu-miR-673-5p, mmu-miR-674-5p, mmu-miR-675-3p, mmu-miR-677-5p, mmu-miR-679-3p, mmu-miR-679-5p, mmu-miR-680, mmu-miR-681, mmu-miR-682, mmu-miR-683, mmu-miR-686,
mmu-miR-690, mmu-miR-6902-3p, mmu-miR-6908-3p, mmu-miR-691, mmu-miR-692, mmu-miR-693-3p, mmu-miR-693-5p, mmu-miR-694, mmu-miR-6953-5p, mmu-miR-6954-5p, mmu-miR-696, mmu-miR-6964-3p, mmu-miR-698-3p, mmu-miR-6984-3p, mmu-miR-6996-5p, mmu-miR-7008-3p, mmu-miR-7013-3p, mmu-miR-702-3p, mmu-miR-7026-3p, mmu-miR-703, mmu-miR-7056-5p, mmu-miR-706, mmu-miR-709, mmu-miR-710, mmu-miR-7115-3p,
mmu-miR-712-5p, mmu-miR-713, mmu-miR-717, mmu-miR-741-3p, mmu-miR-742-3p, mmu-miR-743a-3p, mmu-miR-743b-3p, mmu-miR-758-3p, mmu-miR-759, mmu-miR-760-5p, mmu-miR-761, mmu-miR-763, mmu-miR-764-3p, mmu-miR-764-5p, mmu-miR-7663-3p, mmu-miR-767, mmu-miR-770-5p, mmu-miR-7a-1-3p, mmu-miR-7a-2-3p, mmu-miR-7a-5p, mmu-miR-7b-5p, mmu-miR-802-5p, mmu-miR-804, mmu-miR-871-3p, mmu-miR-871-5p,
mmu-miR-873a-5p, mmu-miR-874-3p, mmu-miR-875-3p, mmu-miR-875-5p, mmu-miR-876-3p, mmu-miR-876-5p, mmu-miR-878-3p, mmu-miR-878-5p, mmu-miR-880-3p, mmu-miR-880-5p, mmu-miR-881-3p, mmu-miR-882, mmu-miR-883a-3p, mmu-miR-883a-5p, mmu-miR-883b-3p, mmu-miR-883b-5p, mmu-miR-9-5p, mmu-miR-92a-3p, mmu-miR-92b-3p, mmu-miR-93-5p, mmu-miR-96-3p, mmu-miR-96-5p, mmu-miR-99b-5p
